ZNF526 (zinc finger protein 526)
Homo sapiens, ChEA3 tissue library, endocrine glands

Content: genes co-expressed with the factor in samples of this tissue

Co-expressed genes (300):
GINS4, GYG2P1, KNG1, METTL6, SIVA1, RP11-3K16.1, HNRNPA1P6, EVA1A, RP11-244E17.1, NT5M, NIPA2, RP11-364L4.1, AC013474.4, RP11-506B6.7, KRABD4, CTD-2014B16.2, ROS1, GIMAP7, RP11-310N16.1, CATSPER2P1, TIMM10, RPAP1, DZIP1, TCP11L1, GRM7,
AL353662.1, EFCAB5, RP11-339A7.1, FBXL18, SMG1P7, SRP9P1, STX1B, TOX3, NDEL1, FBXO5, MCUB, MMS22L, FSD1, SERTAD3, ZNF365, NOSIP, MRPL51, C1QTNF4, THG1L, ODAD1, GEMIN2, TNFRSF13C, CPSF4, ACTG1P11, ACTG1P2,
SERPINI2, CFHR1, DAD1, RP5-859M6.1, RPIA, METTL26, E2F3P2, CTD-2086L14.1, FBXO46, DDTL, ENTR1, MPHOSPH9, RP11-314N13.10, DCAF4L1, ANKRD13C, CCL23, ZNF710, ENTR1P2, XTBD1P1, RP11-815J4.5, GXYLT1P2, RP11-232D9.2, UGT3A1, AC073464.4, EXOSC3P1,
B4GALT2, ORM2, APEX2, DIMT1, RP11-23J18.1, NELL1, KLK2, NDUFA12, LMX1B, RASSF1, SYN3, ZNF552, NTN5, TK1, CSNK1A1L, AC005019.2, TLCD4-RWDD3, FBXW4P1, ENKUR, EEF1GP8, AP002381.2, EIF3J, HOXB8, HIGD1AP1, CCT6P2,
PIWIL3, CLXN, TBC1D12, ZDHHC8BP, MAP1LC3B2, GOLGA7B, SLC25A19, TBC1D20, POLR3C, DGKE, CFL1P2, CEP15, MRPL49, FAHD1, HNRNPA1P17, PNPLA3, INIP, STX18, ATP6V1D, ISG20L2, POLE3, CNOT7P1, PHF13, RBP5, XRCC1,
RPL8P2, RPS2P46, EIF3K, SF3B5, AGAP14P, AC009133.22, ZNF789, ZNF257, EXOSC3, RP4-635E18.9, GLRX3, CUL7, DNAH10OS, LDHC, E2F2, ZIK1P1, ZCCHC4, AL356289.1, LRRC19, VAMP5, RECQL4, CLEC18A, VENTXP4, ANPEP, ALDH1L2,
RP11-705C15.2, RPL23AP43, KLHL27, FAAP24, SENP3-EIF4A1, MED18, SDHD, VSX1, RP11-453N18.1, NUP54, SGO2, BRD7P2, PRELID2, EMC1, AC006011.4, GRK7, PLRG1, EMC3-AS1, RP11-209M4.1, TIMM29, EEF1A1P4, SLC25A53, RP11-641D5.1, POPDC1, MOB1B,
TUBG2, CYP2B7P, NOC2L, FBL, ORC1, DFFB, BCL2L12, CTD-3105H18.18, HYCC1, BMP3, TMEM185A, MOCS3, MDH2, ARL2, XTBD1, METTL2B, PTBP1, MPST, ERN2, TPH1, CCT5, CH17-60O17.11, IGHVII-44-2D, SSTR2, RP11-313J2.1,
UFM1, SULT1C5P, CACTIN, CAPN13, MRPL52, LENG1, MAP4K5, SLC22A20P, CUL1, PSMC3IP, HMGB1P10, MAPK12, SLC25A38, H4C3, LRRC8A, CENPP, DIAPH3, SLC38A7, PDRG1, SNW1, CYP4F62P, ARRDC1, HSPA4L, PCDHA9, ZSCAN10,
BRCA2, UBA6, PRMT2IP, LIAS, PALB2, ADRA1D, ATAD5, MRPL50P2, NOCT, AL022067.1, CHML, ZNF563, CCDC162P, PSMD8, UBA52, ZCCHC17, PTTG1, PDE12, DDT, SPRYD4, SPDYE11, AHSA1, EIF5A2, SH3GL3, AGPAT4,
CFAP107, C8orf44, SHPK, TGFB2, VPS50, C2orf78, DSG3, ASB6, POFUT4, TBX18, AC079753.4, BARX2, TMEM52B, ETV2, BAK1, CDC42EP1, PMS2, RP11-361M4.1, IGLV3-15, PAQR3, CFC1B, AC074019.2, RP11-455B2.9, TMEM88, PCDHGA3,
SUCLA2, HCFC1R1, NLRP2B, NUP85, SKA2, PAK1IP1, DNAH2, EXOC3L2, CFC1, HNRNPA1P26, CGAS, CCNYL2, THA1P, NAA25, SIX4, NOSTRIN, UTP11, MTG2, FNBP1P1, CTD-2547L16.3, OTUB2, PTPRZ1, MRPS30, ZNF593, RP11-546B8.1
